Organism: Homo sapiens
Source: CellMarker 2.0
Tissue: Embryonic Kidney
Condition: normal

Marker genes (2):
- HOXD11 (homeobox D11): experiment (PMID 31303547)
- WT1 (WT1 transcription factor): experiment (PMID 31303547)

Cell type: Intermediate mesoderm cell, Embryonic Kidney
Papers: Generation of Human PSC-Derived Kidney Organoids with Patterned Nephron Segments and a De Novo Vascular Network. Cell stem cell 2019 (PMID 31303547)
